CADMIUM ACETATE
Homo sapiens, Harmonizome dataset DGIdb Drug Targets 2026

Link: https://dgidb.org/results?searchType=drug&searchTerms=CADMIUM ACETATE
Set type: drug
Association: protein-drug associations by data aggregation and curation
Measurement: association by data aggregation

Genes (8):
- USP2 (ubiquitin specific peptidase 2)
- ALOX15 (arachidonate 15-lipoxygenase)
- APEX1 (apurinic/apyrimidinic endodeoxyribonuclease 1)
- POLK (DNA polymerase kappa)
- KDM4E (lysine demethylase 4E)
- ALDH1A1 (aldehyde dehydrogenase 1 family member A1)
- TP53 (tumor protein p53)
- VDR (vitamin D receptor)
